# ARP8

Organism: Saccharomyces cerevisiae
Source: YeastEnrichr library PPI Hubs BioGRID 2018
Set type: interaction partners of the named gene

Genes (56):
- ACT1 (actin)
- ARP4 (Arp4p)
- ARP5 (actin-related protein ARP5)
- ARP8 (Arp8p)
- ATG1 (serine/threonine protein kinase ATG1)
- CCR4 (CCR4-NOT core exoribonuclease subunit CCR4)
- CMK1 (calmodulin-dependent protein kinase CMK1)
- DHH1 (DExD/H-box ATP-dependent RNA helicase DHH1)
- DSN1 (MIND complex subunit DSN1)
- FBP1 (fructose 1,6-bisphosphate 1-phosphatase)
- FRK1 (protein kinase FRK1)
- FUS3 (mitogen-activated serine/threonine-protein kinase FUS3)
- GIN4 (protein kinase GIN4)
- GIS2 (mRNA-binding translational activator GIS2)
- HHF1 (histone H4)
- HHT1 (histone H3)
- HHT2 (histone H3)
- HRR25 (serine/threonine protein kinase HRR25)
- HSL1 (protein kinase HSL1)
- HTA1 (histone H2A)
- HTB1 (histone H2B)
- IES1 (Ies1p)
- IES2 (Ies2p)
- IES3 (Ies3p)
- IES4 (Ies4p)
- IES5 (Ies5p)
- IES6 (Ies6p)
- INO80 (chromatin-remodeling ATPase INO80)
- IPL1 (aurora kinase)
- ISW1 (chromatin-remodeling ATPase ISW1)
- KCC4 (serine/threonine protein kinase)
- KIN28 (TFIIH complex serine/threonine-protein kinase subunit KIN28)
- KSP1 (putative serine/threonine protein kinase KSP1)
- LAM6 (Lam6p)
- MEC1 (protein kinase MEC1)
- MOT1 (DNA-binding ATPase)
- NAM7 (ATP-dependent RNA helicase NAM7)
- NFI1 (SUMO ligase NFI1)
- NHP10 (Nhp10p)
- PHO85 (cyclin-dependent serine/threonine-protein kinase PHO85)
- PKH3 (protein kinase PKH3)
- RVB1 (RuvB family ATP-dependent DNA helicase pontin)
- RVB2 (RuvB family ATP-dependent DNA helicase reptin)
- SBP1 (Sbp1p)
- SIZ1 (SUMO ligase SIZ1)
- SKY1 (serine/threonine protein kinase SKY1)
- SNF2 (SWI/SNF catalytic subunit SNF2)
- SRB5 (Srb5p)
- SWE1 (tyrosine protein kinase SWE1)
- SWR1 (chromatin-remodeling protein SWR1)
- TAF14 (TATA-binding protein-associated factor TAF14)
- TDA1 (protein kinase TDA1)
- TOS3 (serine/threonine protein kinase TOS3)
- TPK1 (cAMP-dependent protein kinase catalytic subunit TPK1)
- YCK1 (serine/threonine protein kinase YCK1)
- YCK2 (serine/threonine protein kinase YCK2)
